Organism: Homo sapiens
Source: miEAA, miRPathDB GO Biological process mature

microRNAs (1):
hsa-miR-3191-5p

microRNA set: base conversion or substitution editing
